ATF7IP2 (Homo sapiens): relations recorded in curated interaction databases

ATF7IP2 interacts with ARL14EP (BioGRID) [PMID 33961781, 35271311]; ATF7IP (BioGRID) [PMID 33961781]; BIN1 (IntAct) [PMID 31413325]; EGFR (BioGRID) [PMID 28065597]; FSD2 (BioGRID) [PMID 32296183]; H2BC9 (IntAct/BioGRID) [PMID 30021884]; MAP1LC3A (IntAct/BioGRID) [PMID 35044719]; MBD1 (BIND/BioGRID/HPRD) [PMID 15691849]; MED4 (BioGRID) [PMID 32296183]; NUP62 (BioGRID) [PMID 32296183]; RCN1 (IntAct/BioGRID) [PMID 30021884]; RIGI (BioGRID) [PMID 32513696]; SETDB1 (BIND/BioGRID/HPRD) [PMID 15691849, 33961781]; SP1 (BIND/BioGRID/HPRD) [PMID 15691849]; SPSB2 (BioGRID) [PMID 33961781]; SSR3 (IntAct/BioGRID) [PMID 30021884]; STRA6 (BioGRID) [PMID 33961781].
ATF7IP2 is in a complex with SP1 (CORUM) [PMID 15691849].